# FHF complex

Organism: Sus scrofa
Source: Gene Ontology annotations
Aspect: cellular component
Evidence codes: IBA biological aspect of ancestor; IEA electronic annotation

A protein complex that is composed of AKTIP/FTS, FAM160A2/p107FHIP, and one or more members of the Hook family of proteins, HOOK1, HOOK2, and HOOK3. The complex is thought to promote vesicle trafficking and/or fusion, and associates with the homotypic vesicular sorting complex (the HOPS complex).

Genes annotated directly (3):
- AKTIP (AKT interacting protein): part of, IEA
- FHIP1B (FHF complex subunit HOOK interacting protein 1B): part of, IBA; IEA
- HOOK2 (hook microtubule tethering protein 2): part of, IEA

Identifier: GO:0070695
Parent terms: is a protein-containing complex; part of cytoplasm
